Disease: Ataxia, Sensory
Species: Homo sapiens
Database: DisGeNET, all sources
UMLS: C0240991
Class: Sign or Symptom

Score 0.3 or more (16):
- ABCB7 (ATP binding cassette subfamily B member 7)
- ARCN1 (archain 1 coat protein complex I subunit delta)
- ATP7A (ATPase copper transporting alpha)
- CACNA1A (calcium voltage-gated channel subunit alpha1 A)
- CACNB4 (calcium voltage-gated channel auxiliary subunit beta 4)
- CP (ceruloplasmin)
- EGR3 (early growth response 3)
- GABRA1 (gamma-aminobutyric acid type A receptor subunit alpha1)
- GABRA4 (gamma-aminobutyric acid type A receptor subunit alpha4)
- NPC1 (NPC intracellular cholesterol transporter 1)
- SCN8A (sodium voltage-gated channel alpha subunit 8)
- SLC2A1 (solute carrier family 2 member 1)
- SOX2 (SRY-box transcription factor 2)
- CACNA2D2 (calcium voltage-gated channel auxiliary subunit alpha2delta 2)
- UROC1 (urocanate hydratase 1)
- HCN1 (hyperpolarization activated cyclic nucleotide gated potassium channel 1)

Score 0.1 to 0.3 (11):
POLG, RNF170, FLVCR1, EGR2, GPI, MPZ, PMP22, DNAJC3, TWNK, PRX, PIEZO2

Score below 0.1, mostly text-mined (8):
- FXN (frataxin)
- MAG (myelin associated glycoprotein)
- NPTX2 (neuronal pentraxin 2)
- PVALB (parvalbumin)
- AP3B2 (adaptor related protein complex 3 subunit beta 2)
- CYP7B1 (cytochrome P450 family 7 subfamily B member 1)
- DARS2 (aspartyl-tRNA synthetase 2, mitochondrial)
- RARS2 (arginyl-tRNA synthetase 2, mitochondrial)
